# PCBD1 (pterin-4 alpha-carbinolamine dehydratase 1)

Organism: Homo sapiens
Source: TFLink, small-scale evidence

Targets (1):
- FXYD2 (FXYD domain containing ion transport regulator 2): inferred by curator [TRRUST]; PMID 29087512, 24204001
